Gene list: fadd
Organism: Homo sapiens
Source: Harmonizome dataset GeneRIF Biological Term Annotations
Set type: biological term
Association: gene-biological term associations from literature-supported statements describing functions of genes
Measurement: association by literature curation
Fas (TNFRSF6)-associated via death domain. The protein encoded by this gene is an adaptor molecule that interacts with various cell surface receptors and mediates cell apoptotic signals. Through its C-terminal death domain, this protein can be recruited by TNFRSF6/Fas-receptor, tumor necrosis factor receptor, TNFRSF25, and TNFSF10/TRAIL-receptor, and thus it participates in the death signaling initiated by these receptors. Interaction of this protein with the receptors unmasks the N-terminal effector domain of this protein, which allows it to recruit caspase-8, and thereby activate the cysteine protease cascade. Knockout studies in mice also suggest the importance of this protein in early T cell development. [provided by RefSeq, Jul 2008] (NCBI Entrez Gene Database, 8772)

Genes (40):
- ABCA1 (ATP binding cassette subfamily A member 1)
- AK2 (adenylate kinase 2)
- APBB2 (amyloid beta precursor protein binding family B member 2)
- ATG5 (autophagy related 5)
- AURKA (aurora kinase A)
- CASP3 (caspase 3)
- CASP8 (caspase 8)
- CASP9 (caspase 9)
- CFLAR (CASP8 and FADD like apoptosis regulator)
- CIDEC (cell death inducing DFFA like effector c)
- CXCL8 (C-X-C motif chemokine ligand 8)
- FADD (Fas associated via death domain)
- FAS (Fas cell surface death receptor)
- FGF3 (fibroblast growth factor 3)
- FHIT (fragile histidine triad diadenosine triphosphatase)
- GZMM (granzyme M)
- HIF1A (hypoxia inducible factor 1 subunit alpha)
- HIPK3 (homeodomain interacting protein kinase 3)
- HLA-DPB1 (major histocompatibility complex, class II, DP beta 1)
- IFNG (interferon gamma)
- MADD (MAP kinase activating death domain)
- MAPK8 (mitogen-activated protein kinase 8)
- MIR155 (microRNA 155)
- NFKB1 (nuclear factor kappa B subunit 1)
- NOL3 (nucleolar protein 3)
- PEA15 (proliferation and apoptosis adaptor protein 15)
- PLK1 (polo like kinase 1)
- RIPK1 (receptor interacting serine/threonine kinase 1)
- RIPK3 (receptor interacting serine/threonine kinase 3)
- RTN3 (reticulon 3)
- SMPD1 (sphingomyelin phosphodiesterase 1)
- TERT (telomerase reverse transcriptase)
- TNFRSF10A (TNF receptor superfamily member 10a)
- TNFRSF10B (TNF receptor superfamily member 10b)
- TNFSF10 (TNF superfamily member 10)
- TNFSF12 (TNF superfamily member 12)
- TP53 (tumor protein p53)
- TRADD (TNFRSF1A associated via death domain)
- TRIM21 (tripartite motif containing 21)
- WT1 (WT1 transcription factor)
